angiokeratoma
Rattus norvegicus, Alliance of Genome Resources disease annotations

A vascular, horny neoplasm of the skin characterized by TELANGIECTASIS and secondary epithelial changes including acanthosis and hyperkeratosis.

Identifier: DOID:479
Synonyms: angiokeratoma of skin; Angiokeratomas; cutaneous angiokeratoma; skin angiokeratoma
Parent terms: is a skin hemangioma; is a Vascular Tissue Neoplasms
Evidence codes: IEA electronic annotation

Associated genes (1):
- Naga (alpha-N-acetylgalactosaminidase): implicated via orthology, IEA based on NAGA (Hsa)
